GO term: threonine-tRNA ligase activity
Species: Mus musculus
Database: Gene Ontology annotations
Description: Catalysis of the reaction: ATP + L-threonine + tRNA(Thr) = AMP + diphosphate + L-threonyl-tRNA(Thr).
Identifier: GO:0004829
Synonyms: threonyl-tRNA synthetase activity
Parent terms: is a aminoacyl-tRNA ligase activity
Aspect: molecular function
Evidence codes: IBA biological aspect of ancestor; IDA direct assay; IEA electronic annotation; IMP mutant phenotype; ISO sequence orthology; ISS sequence or structural similarity

Genes annotated directly (3):
- Tars1 (threonyl-tRNA synthetase 1): enables, IMP PMID:12060739; IDA PMID:29579307; IEA; IBA; 1 more
- Tars3 (threonyl-tRNA synthetase 3): enables, IDA PMID:29579307; IEA; IBA
- Tars2 (threonyl-tRNA synthetase 2, mitochondrial (putative)): enables, IEA; ISS; IBA; ISO
